neuronal ribonucleoprotein granule
Drosophila melanogaster, Gene Ontology annotations

A ribonucleoprotein complex that is found in the cytoplasm of axons and dendrites, and transports translationally silenced mRNAs to dendritic synapses, where they are released and translated in response to specific exogenous stimuli.

Identifier: GO:0071598
Synonyms: neuronal RNP granule
Parent terms: is a cytoplasmic ribonucleoprotein granule; part of neuron projection cytoplasm
Aspect: cellular component
Evidence codes: IDA direct assay

Genes annotated directly (14):
- stau (staufen): located in, IDA PMID:17178403; IDA PMID:21267420
- pcm (pacman): located in, IDA PMID:21267420
- nanos (nanos): located in, IDA PMID:17178403
- Upf1 (Upf1 RNA helicase): located in, IDA PMID:17178403
- yps (ypsilon schachtel): located in, IDA PMID:17178403
- me31B (maternal expression at 31B): located in, IDA PMID:17178403; IDA PMID:21267420
- Dcp-1 (Death caspase-1): located in, IDA PMID:17178403; IDA PMID:21267420
- pum (pumilio): located in, IDA PMID:17178403
- eIF4E1 (eukaryotic translation initiation factor 4E1): located in, IDA PMID:17178403
- Fmr1 (Fragile X messenger ribonucleoprotein 1): located in, IDA PMID:17178403; IDA PMID:26385636
- tral (trailer hitch): located in, IDA PMID:17178403
- cup (cup): located in, IDA PMID:17178403
- AGO2 (Argonaute 2): located in, IDA PMID:17178403
- btz (barentsz): located in, IDA PMID:17178403
